Organism: Mus musculus (genes given as human orthologs)
Source: ChEA3, literature ChIP-seq library
Content: genes bound by the factor in one published ChIP-seq study

Putative targets (1181):
AARS1, AASDHPPT, ABCE1, ABCG2, ABHD14A, ACADM, ACADS, ACADSB, ACAT2, ACD, ACKR4, ACO2, ACP6, ACTG1, ACTR6, ACYP2, ADAMTS4, ADAR, ADGRA2, ADHFE1, ADPRH, ADRB2, ADSL, AFG1L, AFMID,
AGPAT1, AHCTF1, AHI1, AIMP2, AKAP3, AKAP8, AKAP8L, AKT1S1, ALDH2, ALDH3A2, ALG3, ALG8, ALG9, ALKBH3, ALKBH8, AMDHD2, AMFR, ANAPC10, ANGEL2, ANKMY2, ANKRD13C, ANKRD16, ANKRD37, ANKRD39, ANKRD52,
ANP32A, ANP32B, AOX1, AP2B1, AP2M1, AP3D1, AP4M1, APC, APIP, APOA2, APOBEC1, APOC1, AQP3, AQP9, ARF4, ARF6, ARHGAP12, ARHGEF7, ARIH2, ARL2, ARL5C, ARL6, ARMC5, ARMC6, ARMC8,
ARMCX2, ASH2L, ASS1, ATF3, ATF4, ATG4D, ATG7, ATP1B1, ATP2C1, ATP5F1B, ATP5IF1, ATP5MC1, ATP5MG, ATP6V0B, ATP6V0C, ATP8A1, ATP9A, ATPAF1, ATXN7, AURKA, AVPI1, AVPR1B, B3GALT4, B3GALT6, B3GNT2,
B4GALNT1, B4GALT2, B4GALT3, B9D1, BABAM2, BAIAP2, BANP, BASP1, BAX, BCAM, BCAR1, BCAS2, BCAT2, BCCIP, BCKDHA, BIVM, BLZF1, BOK, BPGM, BRD2, BRD8, BRSK1, BSCL2, BTN2A2, BZW2,
C2CD2L, CAD, CADPS2, CALB2, CALCOCO2, CAMK2N1, CAMLG, CAPN2, CBX3, CBX5, CCAR1, CCDC116, CCDC12, CCDC124, CCDC125, CCDC77, CCDC97, CCHCR1, CCNL1, CCNT2, CCR4, CCT6A, CCT6B, CD2BP2, CD37,
CD3E, CD68, CD80, CDC14B, CDC23, CDC45, CDK4, CDK5RAP2, CDKL3, CDS2, CEBPZ, CENPL, CENPP, CEP95, CETN3, CHCHD1, CHRNE, CILK1, CIRBP, CKB, CLK1, CLK2, CLK4, CLPB, CLTA,
CMTM1, CNOT6, CNTD1, COA3, COA4, COG4, COG8, COL1A2, COL4A2, COMMD4, COMMD9, COPA, COPS2, COPS3, COPS5, COPS6, COQ6, CORO2B, CORO7, CPEB4, CRADD, CRAT, CREG1, CREG2, CRIPTO,
CRKL, CRLS1, CRYL1, CSNK1A1, CSTF1, CSTF3, CTBP2, CUEDC2, CUL7, CUX1, CWF19L2, CYB561A3, CYB561D2, CYP27B1, DACT2, DAG1, DALRD3, DARS2, DAXX, DBI, DBR1, DBT, DCAF10, DCTN6, DCUN1D5,
DDR2, DDX17, DDX19B, DDX25, DDX3Y, DDX5, DDX54, DEAF1, DEDD, DEPTOR, DGKA, DHDH, DHPS, DHX15, DHX35, DIDO1, DKK3, DLEU7, DLGAP5, DLL1, DNAI7, DNAJA3, DNAJB5, DNAJC1, DNAJC15,
DNAJC5, DNAJC7, DNAJC8, DOCK4, DOHH, DOLK, DONSON, DPAGT1, DPH3, DPM1, DRC8, DRC9, DTL, DTX3L, DUS3L, DUSP12, DUSP3, DYNC2H1, DYNC2I2, E2F3, E2F4, ECEL1, ECH1, EEF1A1, EEF1B2,
EFHD2, EFS, EID1, EIF1, EIF2B4, EIF2D, EIF3A, EIF3B, EIF4A1, EIF4A2, EIF4G2, EIF5, EIPR1, ELAVL2, ELK4, EMG1, EMILIN1, EMP2, ENAH, ENO1, ENSA, ENTPD6, EPAS1, EPC1, EPHA4,
EPHX3, ERAL1, ERCC1, ERH, ETFRF1, ETS1, ETV1, ETV4, ETV5, EVC, EVC2, EVX1, EWSR1, EXOC3L1, EXOSC1, EXOSC2, EXOSC3, EXOSC5, EYA1, FADS2, FAHD1, FANCL, FARSA, FASTKD2, FASTKD4,
FBH1, FBXL19, FBXL22, FBXL9P, FBXO16, FBXO2, FBXO36, FBXO38, FBXO44, FBXO6, FBXO9, FEM1A, FEM1C, FGB, FLNB, FNBP4, FOLR1, FOXE1, FPGS, FRS2, FRS3, FTSJ3, FYCO1, FYRD1, FZD7,
FZR1, GAA, GABPB2, GAD1, GAD2, GALK2, GART, GBF1, GCK, GCNT2, GDF3, GEMIN6, GET3, GGA2, GGA3, GGT5, GLB1, GLIS3, GNA11, GNA13, GNAI3, GNAS, GNB1L, GNG3, GNL3L,
GNPAT, GPA33, GPATCH4, GPBP1L1, GPD1L, GPR152, GPR176, GPR180, GPS1, GRIA2, GRIK5, GRPEL1, GRSF1, GRWD1, GSG1, GSTA4, GSTO2, GSTT2, GTF2F1, GTF2F2, GTF3C2, GTPBP10, H1-1, H1-2, H1-3,
H2AC1, H2AC25, H2AC7, H2AC8, H2AJ, H2BC1, H2BC13, H2BC14, H2BC15, H2BC27P, H2BC3, H2BC8, H2BC9, H3C1, H3C10, H3C4, H3C6, H3C7, H3C8, H4C1, H4C11, H4C12, H4C16, H4C6, H4C8,
HADHA, HADHB, HAGH, HAP1, HCFC1, HCN3, HDGF, HDHD2, HDLBP, HELB, HEMK2, HES1, HES5, HEXIM1, HEXIM2, HIBCH, HIC2, HIF1AN, HINT2, HINT3, HIPK1, HIRA, HMBOX1, HMGA2, HMGB2,
HMMR, HNRNPA1, HNRNPA2B1, HNRNPA3, HNRNPH1, HNRNPM, HNRNPU, HOXA1, HOXA2, HOXA7, HOXB5, HOXB6, HOXD11, HOXD12, HOXD13, HOXD4, HOXD8, HRH3, HSPA4, HSPB1, HTR5BP, HYAL1, HYAL2, IDUA, IFIT2,
IFITM2, IFITM5, IFNGR2, IFT80, IGDCC3, IGSF8, IK, IKZF5, IL10, IL17B, IL25, IL36R, IMP4, INA, ING4, INSIG1, INTS3, INTS5, INTS7, IP6K1, IPO9, IPPK, IQCE, ISCU, ITFG1,
ITM2B, IVD, JAKMIP1, JAM2, KARS1, KBTBD3, KCNA5, KCND2, KCNJ14, KCTD11, KCTD3, KDM3A, KDM6A, KIF11, KIF17, KIF1B, KIF20A, KIF21B, KIF5B, KIRREL3, KLC4, KLF16, KLF9, KLK10, KMO,
KPNA6, KRT86, L3MBTL2, LACTB2, LAMTOR2, LARS2, LCN2, LDHD, LEMD2, LENEP, LMAN2, LMLN, LPXN, LRRC2, LRRC27, LRRC41, LRRN2, LRSAM1, LSM14A, LUC7L, LUC7L2, LY6G6D, LY6G6E, LYRM2, MACROH2A2,
MAN1A2, MAOA, MAP3K14, MAPK15, MARK2, MASTL, MATR3, MC1R, MCL1, MCM4, MCM5, MCM7, MDH1B, MED19, MED22, MED24, MED25, MED27, MEPCE, MESD, METAP2, METTL1, METTL17, MEX3C, MFNG,
MIF4GD, MIX23, MKKS, MKLN1, MKRN1, MLC1, MLF2, MLLT6, MMP25, MMS19, MOAP1, MOG, MORF4L1, MOV10L1, MPDU1, MPZL1, MRM3, MRPL1, MRPL15, MRPL17, MRPL2, MRPL24, MRPL33, MRPL37, MRPL40,
MRPL43, MRPL46, MRPL47, MRPL48, MRPL50, MRPL51, MRPS11, MRPS18A, MRPS18B, MRPS21, MRPS27, MRPS30, MRPS35, MRPS7, MRPS9, MSC, MSH6, MSX2, MTDH, MTF2, MTFR1, MTMR2, MTO1, MTPAP, MTRF1,
MTSS1, MVP, MYBPH, MYG1, MYO1G, MYOZ1, NAA15, NAA16, NAA20, NAGLU, NAMPT, NAP1L1, NAP1L2, NARS1, NAT10, NAT14, NAXE, NCAPD2, NCOR1, NCSTN, NDC1, NDE1, NDRG3, NDUFA13, NDUFA2,
NDUFA3, NDUFA6, NDUFA9, NDUFB5, NDUFB8, NDUFC1, NDUFS1, NDUFS2, NDUFS7, NDUFS8, NEDD4L, NEIL2, NEK2, NEK8, NELFA, NELFCD, NENF, NET1, NEURL1, NEUROD2, NEUROG2, NFE2L2, NFYA, NFYC, NID2,
NIP7, NIT1, NKIRAS1, NKIRAS2, NKX3-2, NME7, NNAT, NOLC1, NOS1, NOTCH1, NPC2, NPHP1, NPM1, NPRL2, NPTX2, NR3C1, NRARP, NRTN, NSF, NSFL1C, NT5M, NTN1, NUAK2, NUCB1, NUCKS1,
NUCLEOLIN, NUDCD2, NUDCD3, NUDT21, NUMA1, NUP188, NUP35, NUP50, NUSAP1, OAS2, OCEL1, ODF2, OGFOD1, OIP5, ORC2, OSCAR, OVGP1, OXA1L, OXNAD1, OXT, P4HB, PAFAH1B2, PAK4, PANK4, PAQR9,
PARD3, PARP11, PARP9, PATZ1, PAX6, PBX1, PBX3, PCBP1, PCBP4, PCCB, PCDH17, PCDHA4, PCDHA5, PCDHB12, PCDHB13, PCDHB14, PCDHB17P, PCDHB18P, PCDHB2, PCDHB3, PCDHB4, PCDHGA12, PCDHGA3, PCDHGA5, PCDHGA8,
PCDHGA9, PCDHGB1, PCDHGB5, PCDHGB6, PCOLCE, PDCD2L, PDHX, PEBP1, PEF1, PELO, PER2, PERP, PEX12, PEX19, PFDN1, PFDN2, PFKFB2, PGAM1, PGGT1B, PHB2, PHF12, PHF5A, PHF8, PHKB, PHPT1,
PIDD1, PIGL, PIGT, PIGU, PIGV, PITX3, PKIA, PKM, PLA2G15, PLA2G6, PLK4, PLOD1, PLPP7, PLRG1, PMF1, PMS2, PNN, PNPLA2, PNRC2, POGLUT2, POLA1, POLD3, POLR1H, POLR2B, POU5F1,
PPIH, PPIL2, PPM1G, PPM1J, PPP1R10, PPP1R11, PPP1R15B, PPP2R1A, PPP2R1B, PRCC, PRDM1, PRKAB1, PRKCSH, PRKDC, PRR11, PRR14, PRRG4, PSENEN, PSMA3, PSMA6, PSMC5, PSMD1, PSMD8, PSMG1, PSPH,
PSRC1, PTBP1, PTCD2, PTCH1, PTER, PTGES2, PTGFRN, PTMA, PTPA, PTPN18, PTPRS, PUM2, PUS3, PWWP2B, PYM1, QARS, QTRT1, R3HDM1, RAB24, RAB25, RAB34, RAB5A, RAB6A, RABEPK, RAD23A,
RAD51B, RAD9B, RAF1, RAMP2, RANBP3, RANBP6, RAP2B, RASSF5, RASSF7, RAVER1, RBAK, RBBP5, RBBP9, RBKS, RBM12B, RBM14, RBM3, RBM39, RBM4, RBM7, RBMX, RBSN, REST, RFNG, RFWD3,
RGS14, RHBDD3, RHEB, RHOF, RHOV, RLIM, RMND5B, RNF121, RNF135, RNF168, RNF32, RNF4, RNF5, RNMT, RNPC3, ROBO4, RPA2, RPAP1, RPF2, RPGR, RPL12, RPL13A, RPL15, RPL23A, RPL24,
RPL28, RPL3, RPL35A, RPL36, RPL39, RPL4, RPL5, RPL7A, RPLP2, RPS11, RPS14, RPS17, RPS18, RPS23, RPS27A, RPS6KA3, RPS9, RRM1, RRS1, RSPH1, RSU1, RTCA, RTN1, RTP4, RUFY3,
RUNX1, S100A13, SAA3P, SACM1L, SAR1B, SART3, SASH3, SATB1, SCAP, SCGB3A1, SCML2, SCNM1, SCRT1, SCUBE1, SCYL3, SDF2, SDF4, SDHB, SEC23B, SEC23IP, SEC24A, SEC24C, SEPHS2, SESN2, SF3B3,
SFMBT2, SFPQ, SFTPD, SFXN1, SFXN3, SGO2, SGPL1, SH3BP1, SH3TC1, SHISA2, SIL1, SKOR1, SLC11A2, SLC18A3, SLC19A2, SLC20A1, SLC25A20, SLC25A36, SLC30A10, SLC30A3, SLC35B1, SLC35F4, SLC37A2, SLC38A4, SLC39A11,
SLC44A1, SLC5A11, SLC5A6, SLC6A15, SLFNL1, SLMAP, SMAD7, SMARCD2, SMC4, SMOC1, SNAI3, SNAPC3, SNAPC5, SNCG, SNRNP200, SNRPD1, SNTB2, SNX17, SOCS3, SON, SOX17, SOX30, SP1, SP3, SP9,
SPAG16, SPAG8, SPATS1, SPC24, SPINK4, SPRED1, SPRY2, SPSB1, SRRM2, SRSF1, SRSF7, SSR2, ST8SIA3, STAG1, STK16, STYXL2, SUGP2, SUGT1, SUMO2, SUN2, SUPT5H, SUPT6H, SURF1, SURF2, SURF6,
SUSD2, SYNJ2BP, SYNPO2L, TAF12, TARS1, TARS2, TBC1D17, TBL1XR1, TBXAS1, TCAM1P, TCEAL1, TCEAL8, TCF19, TCF4, TCF7, TCIRG1, TCOF1, TCP11, TDRD6, TERF2IP, TGDS, TGFBRAP1, TH, THAP12, TIMM22,
TIPE2, TK1, TLE3, TLNRD1, TMCO1, TMEM109, TMEM126B, TMEM131, TMEM138, TMEM17, TMEM208, TMEM62, TMEM67, TMEM69, TMEM80, TMEM9, TMPRSS7, TMX2, TNFAIP8, TNFSF4, TOLLIP, TOMM40L, TOP2A, TOPORS, TPGS1,
TRAPPC12, TRAPPC6B, TRIM35, TRIM39, TRIM8, TRIP12, TRIT1, TRPV2, TRUB1, TSNAX, TSPYL1, TSPYL4, TSR2, TSSK3, TSSK6, TTC27, TTC5, TTLL12, TTLL6, TUB, TUBA3C, TUBAL3, TUBB2A, TUBB3, TUBB4B,
TULP2, TVP23B, TWNK, TYW2, U2AF1, U2AF1L4, UBAP2L, UBB, UBE2B, UBE2L3, UBE2Q1, UBL7, UBN1, UBQLN4, UBR1, UBTD1, UBTF, UCP2, UFC1, UFD1, UNC13A, UQCRB, UQCRH, USF1, USP11,
USP21, USP29, USP38, VBP1, VMA22, VPS16, VPS25, VPS29, VPS50, VPS52, WARS2, WASF3, WASHC3, WBP11, WDR35, WNT11, WSB1, WWC2, XBP1, XPA, XPO1, XRCC5, YBX1, YKT6, YME1L1,
YWHAE, ZAR1, ZBED4, ZBTB14, ZBTB37, ZBTB38, ZBTB40, ZBTB44, ZBTB6, ZC3HAV1, ZCCHC18, ZCCHC3, ZCCHC7, ZCWPW1, ZDHHC16, ZDHHC7, ZFP62, ZFP64, ZFP91, ZFX, ZFYVE26, ZKSCAN5, ZMAT2, ZMYND10, ZMYND8,
ZNF280B, ZNF830, ZNHIT3, ZSWIM1, ZWILCH, ZWINT

Experiment (factor, PMID, method, cell type, species): ZFP42 18358816 CHIPCHIP MESC MOUSE
